Organism: Homo sapiens
Source: Harmonizome

metanephric mesangial cell differentiation: CD34
  The process in which relatively unspecialized cells acquire specialized structural and/or functional features that characterize the mesangial cells of the metanephros as it progresses from its formation to the mature state. (Gene Ontology, GO_0072209)
chorionic trophoblast cell differentiation: E2F7, E2F8, FZD5, MAP3K4
  The process in which relatively unspecialized cells of the ectoplacental cone acquire specialized structural and/or functional features that characterize chorionic trophoblasts. These cells will migrate towards the spongiotrophoblast layer and give rise to syncytiotrophoblasts of the labyrinthine layer. (Gene Ontology, GO_0060718)
polyamine homeostasis: EIF5A2
  Any biological process involved in the maintenance of an internal steady state of a polyamine. (Gene Ontology, GO_0010509)
metanephros morphogenesis: FGF10, FRAS1, WNT7B
  The process in which the anatomical structures of the metanephros are generated and organized. (Gene Ontology, GO_0003338)
regulation of enamel mineralization: DICER1, MMP20
  Any process that modulates the frequency, rate or extent of enamel mineralization, the deposition of calcium salts in tooth enamel. (Gene Ontology, GO_0070173)
metanephric glomerular capillary formation: PDGFRA, PDGFRB, TCF21
  The process that gives rise to a metanephric glomerular capillary. This process pertains to the initial formation of a structure from unspecified parts. (Gene Ontology, GO_0072277)
regulation of protein refolding: BAG5, PDCL, ST13
  Any process that regulates the rate, frequency, or extent of protein refolding. Protein refolding is the process carried out by a cell that restores the biological activity of an unfolded or misfolded protein, using helper proteins such as chaperones. (Gene Ontology, GO_0061083)
pyridoxine biosynthetic process: PNPO, PSAT1
  The chemical reactions and pathways resulting in the formation of pyridoxine, 2-methyl-3-hydroxy-4,5-bis(hydroxymethyl)pyridine, one of the vitamin B6 compounds. (Gene Ontology, GO_0008615)
negative regulation of interleukin-1 beta secretion: APOA1, NLRP3
  Any process that stops, prevents, or reduces the frequency, rate or extent of the regulated release of interleukin-1 beta from a cell. (Gene Ontology, GO_0050713)
ganglion mother cell fate determination: NTF4, POU6F2
  The cell fate determination process in which a cell becomes capable of differentiating autonomously into a ganglion mother cell regardless of its environment; upon determination, the cell fate cannot be reversed. (Gene Ontology, GO_0007402)
nucleotide-sugar catabolic process: GALT, MGAT1
  The chemical reactions and pathways resulting in the breakdown of nucleotide-sugars, any nucleotide in which the distal phosphoric residue of a nucleoside 5'-diphosphate is in glycosidic linkage with a monosaccharide or monosaccharide derivative. (Gene Ontology, GO_0009227)
positive regulation of keratinocyte migration: ADAM9, FGF10, FGF7, HBEGF, MMP9
  Any process that activates or increases the frequency, rate or extent of keratinocyte migration. (Gene Ontology, GO_0051549)
positive regulation of exit from mitosis: NEUROG1, TGFB1, UBE2C
  Any process that activates or increases the rate of progression from anaphase/telophase (high mitotic CDK activity) to G1 (low mitotic CDK activity). (Gene Ontology, GO_0031536)
sensory perception of bitter taste: CALHM1, ITPR3, PLCB2, REEP2, TAS2R60
  The series of events required to receive a bitter taste stimulus, convert it to a molecular signal, and recognize and characterize the signal. This is a neurological process. (Gene Ontology, GO_0050913)
response to oleic acid: AACS, ACSL1, ASS1, BAD, CPS1, DGAT2
  Any process that results in a change in state or activity of a cell or an organism (in terms of movement, secretion, enzyme production, gene expression, etc.) as a result of an oleic acid stimulus. (Gene Ontology, GO_0034201)
bile acid signaling pathway: GPBAR1, NR1H4, VDR
  A series of molecular signals initiated by the binding of a bile acid to a receptor, and ending with regulation of a downstream cellular process, e.g. transcription. (Gene Ontology, GO_0038183)
mitochondrial threonyl-trna aminoacylation: TARS2
  The process of coupling threonine to threonyl-tRNA in a mitochondrion, catalyzed by threonyl-tRNA synthetase. In tRNA aminoacylation, the amino acid is first activated by linkage to AMP and then transferred to either the 2'- or the 3'-hydroxyl group of the 3'-adenosine residue of the tRNA. (Gene Ontology, GO_0070159)
renal protein absorption: GSN
  A renal system process in which proteins are taken up from the collecting ducts, glomerulus and proximal and distal loops of the nephron. In non-mammalian species, absorption may occur in related structures (e.g. protein absorption is observed in nephrocytes in Drosophila, see PMID:23264686). (Gene Ontology, GO_0097017)
hydroxylysine biosynthetic process: PLOD1
  The chemical reactions and pathways resulting in the formation of hydroxylysine (5-hydroxy-2,6-diaminohexanoic acid), a chiral alpha-amino acid. (Gene Ontology, GO_0046947)
dcdp biosynthetic process: CMPK1
  The chemical reactions and pathways resulting in the formation of dCDP, deoxycytidine 5'-diphosphate. (Gene Ontology, GO_0006240)
regulation of optic nerve formation: PAX2
  Any process that modulates the frequency, rate or extent of optic nerve formation. (Gene Ontology, GO_2000595)
positive regulation of adiponectin secretion: C1QTNF3, HCAR2
  Any process that activates or increases the frequency, rate or extent of the regulated release of adiponectin from a cell. (Gene Ontology, GO_0070165)
inositol trisphosphate biosynthetic process: PLCG2, PTAFR
  The chemical reactions and pathways resulting in the formation of inositol trisphosphate, 1,2,3,4,5,6-cyclohexanehexol, with three phosphate groups attached. (Gene Ontology, GO_0032959)
positive regulation of appetite: GHRL, GHSR, NPY, OPRM1
  Any process that increases appetite. (Gene Ontology, GO_0032100)
cellular response to lipid hydroperoxide: MGST1
  Any process that results in a change in state or activity of a cell (in terms of movement, secretion, enzyme production, gene expression, etc.) as a result of a lipid hydroperoxide stimulus. Lipid hydroperoxide is the highly reactive primary oxygenated products of polyunsaturated fatty acids. (Gene Ontology, GO_0071449)
meiotic chromosome condensation: SMC2, SMC4, STRA8
  Compaction of chromatin structure prior to meiosis in eukaryotic cells. (Gene Ontology, GO_0010032)
deoxynucleotide transport: SLC25A19
  The directed movement of a deoxynucleotide, a deoxyribonucleoside in ester linkage to phosphate, commonly at the 5' position of deoxyribose, into, out of or within a cell. (Gene Ontology, GO_0030302)
regulation of response to drug: ADIRF, GABRA4, HMGA2, KMT2A, NCOA1
  Any process that modulates the frequency, rate or extent of response to drug. (Gene Ontology, GO_2001023)
ubiquitin-dependent endocytosis: LRSAM1
  Endocytosis of a protein that requires the substrate to be modified by ubiquitination. Several plasma membrane proteins, including cell surface permeases and some receptors, are targeted for internalization by endocytosis, and are thereafter delivered to the vacuole or lysosome, where they are degraded. (Gene Ontology, GO_0070086)
ether lipid biosynthetic process: AGPS, FAR1, FAR2, GNPAT, PEX7
  The chemical reactions and pathways resulting in the formation of ether lipids, lipids that contain (normally) one lipid alcohol in ether linkage to one of the carbon atoms (normally C-1) of glycerol. (Gene Ontology, GO_0008611)

Collection: GO Biological Process Annotations 2015
